GO term: extrinsic apoptotic signaling pathway via death domain receptors
Species: Xenopus laevis
Database: Gene Ontology annotations
Description: The series of molecular signals in which a signal is conveyed from the cell surface to trigger the apoptotic death of a cell. The pathway starts with a ligand binding to a death domain receptor on the cell surface, and ends when the execution phase of apoptosis is triggered.
Identifier: GO:0008625
Synonyms: induction of apoptosis via death receptors
Parent terms: is a extrinsic apoptotic signaling pathway
Aspect: biological process
Evidence codes: IEA electronic annotation

Genes annotated directly: acts upstream of or within, IEA (4):
casp8ap2.L, casp8ap2.S, faslg.L, faslg.S
